Organism: Homo sapiens
Source: Enrichr library Rummagene transcription factors
Set type: gene sets mined from supplementary tables of open-access papers
Resource: https://rummagene.com/

Genes (11):
- CD164 (CD164 molecule)
- GOLPH3 (golgi phosphoprotein 3)
- LAMP1 (lysosome associated membrane protein 1)
- NBR1 (NBR1 autophagy cargo receptor)
- RAB11A (RAB11A, member RAS oncogene family)
- RAB1A (RAB1A, member RAS oncogene family)
- RAB3A (RAB3A, member RAS oncogene family)
- RAB8A (RAB8A, member RAS oncogene family)
- RABGEF1 (RAB guanine nucleotide exchange factor 1)
- SQSTM1 (sequestosome 1)
- STX7 (syntaxin 7)

Set: PMC6044369-oncotarget-09-29162-s002.xlsx-TableS5A MYC Target functions-Unnamed 6 MYC
Study: PMC6044369
